Organism: Homo sapiens
Source: Probes & Drugs

Targets (5):
- MMP1 (matrix metallopeptidase 1): biochemical pActivity 4.85
- MMP3 (matrix metallopeptidase 3): biochemical pActivity 9.0
- MMP14 (matrix metallopeptidase 14): biochemical pActivity 4.7
- MMP2 (matrix metallopeptidase 2): biochemical pActivity 6.28
- MMP9 (matrix metallopeptidase 9): biochemical pActivity 5.62

Compound: MMP3 inhibitor 1
